Organism: Homo sapiens
Source: Human Protein Atlas (part 1 of 2)

Genes (618):
- ABCD1: (tissue enhanced, 5037473.2 Intensity)
- ABRAXAS1: (group enriched, 127320.4 Intensity)
- ADAMTS16: (group enriched, 1811748.1 Intensity)
- ADARB1 (adenosine deaminase RNA specific B1): (group enriched, 4649395.7 Intensity)
- AEBP2: (tissue enriched, 18666.7 Intensity)
- AFAP1 (actin filament associated protein 1): (group enriched, 3491151.6 Intensity)
- AKAP12: (tissue enhanced, 881233434.0 Intensity)
- AKIP1 (A-kinase interacting protein 1): (group enriched, 155637.9 Intensity)
- ANAPC5: (group enriched, 691637.4 Intensity)
- ANGPT2: (tissue enriched, 638566.1 Intensity)
- ANKRD54: (group enriched, 20292823.9 Intensity)
- APBB1IP: (group enriched, 4571960.0 Intensity)
- APCS: (group enriched, 612067266.9 Intensity)
- ARHGAP12: (tissue enhanced, 5639844.3 Intensity)
- ARHGAP31 (Rho GTPase activating protein 31): (group enriched, 10444609.7 Intensity)
- ARL6IP6: (tissue enhanced, 1523395.6 Intensity)
- ARX: (tissue enriched, 6279014.0 Intensity)
- AS3MT: (group enriched, 2890201.3 Intensity)
- ASAP3: (tissue enhanced, 71298.9 Intensity)
- ASB15: (tissue enhanced, 744404.4 Intensity)
- ASPHD1: (group enriched, 986888.6 Intensity)
- ASTE1: (group enriched, 408427.9 Intensity)
- ASXL2: (tissue enhanced, 23234.3 Intensity)
- ATAT1: (group enriched, 9642505.3 Intensity)
- ATF1: (tissue enhanced, 36303.3 Intensity)
- ATF2: (tissue enriched, 2234936.7 Intensity)
- ATF7IP: (tissue enhanced, 74117.2 Intensity)
- ATP8B3: (group enriched, 497634.8 Intensity)
- BANF1: (tissue enhanced, 1844912386.5 Intensity)
- BBLN: (tissue enhanced, 1551965.7 Intensity)
- BBX (BBX high mobility group box domain containing): (group enriched, 813887.4 Intensity)
- BCKDHB: (tissue enhanced, 1385498.1 Intensity)
- BCL7B (BAF chromatin remodeling complex subunit BCL7B): (group enriched, 14752.6 Intensity)
- BCL7C: (group enriched, 16749718.0 Intensity)
- BICC1: (group enriched, 191660.3 Intensity)
- BNC2: (group enriched, 1894937.7 Intensity)
- BOC (BOC cell adhesion associated, oncogene regulated): (group enriched, 11683.9 Intensity)
- BOD1: (group enriched, 14758.5 Intensity)
- BRD3: (group enriched, 1863979.1 Intensity)
- BRD8: (group enriched, 4073442.7 Intensity)
- BRMS1L: (group enriched, 322969.2 Intensity)
- BSND: (tissue enriched, 8348146.1 Intensity)
- BST1: (tissue enhanced, 102629362.9 Intensity)
- BTBD2: (tissue enriched, 3559210.6 Intensity)
- BTN3A2: (group enriched, 13458.8 Intensity)
- BYSL (bystin like): (group enriched, 832195.5 Intensity)
- C11orf58: (group enriched, 38188760.2 Intensity)
- C12orf57: (tissue enhanced, 7206448.6 Intensity)
- C12orf75 (chromosome 12 open reading frame 75): (group enriched, 2908669.6 Intensity)
- C18orf63: (group enriched, 103675.4 Intensity)
- C1orf21: (group enriched, 5735.4 Intensity)
- C1orf52: (tissue enhanced, 81113.0 Intensity)
- C1QTNF3: (tissue enriched, 1752129.5 Intensity)
- C2orf68: (tissue enriched, 1248732.5 Intensity)
- C5orf24: (group enriched, 32268.4 Intensity)
- C9orf78: (tissue enhanced, 2528755.8 Intensity)
- CAAP1: (tissue enriched, 207287.3 Intensity)
- CALB2 (calbindin 2): (group enriched, 32658248.4 Intensity)
- CALCA: (group enriched, 682592.4 Intensity)
- CALHM2: (group enriched, 186215.7 Intensity)
- CALHM5: (group enriched, 1246025.5 Intensity)
- CAMLG: (group enriched, 3721386.3 Intensity)
- CARD10: (group enriched, 1053221.2 Intensity)
- CASP4: (group enriched, 476317.1 Intensity)
- CBLL1 (Cbl proto-oncogene like 1): (tissue enriched, 176474.8 Intensity)
- CBX1: (tissue enhanced, 40539349.1 Intensity)
- CCDC12: (tissue enhanced, 3384121.5 Intensity)
- CCDC126: (group enriched, 76058.1 Intensity)
- CCDC174: (group enriched, 332697.7 Intensity)
- CCDC85B: (group enriched, 663036.8 Intensity)
- CCN5: (group enriched, 8725321.8 Intensity)
- CD164: (tissue enriched, 4386850.1 Intensity)
- CD276: (tissue enhanced, 12441216.3 Intensity)
- CD99: (tissue enhanced, 27424108.0 Intensity)
- CDC123: (group enriched, 1686555.2 Intensity)
- CDC42EP5: (tissue enhanced, 3279815.6 Intensity)
- CDH23: (tissue enriched, 6682642.3 Intensity)
- CDK12: (group enriched, 191187.1 Intensity)
- CDK2AP1: (tissue enhanced, 385290.4 Intensity)
- CDKN1B (cyclin dependent kinase inhibitor 1B): (tissue enhanced, 10550934.7 Intensity)
- CDKN1C: (tissue enhanced, 127352.3 Intensity)
- CEBPZ: (group enriched, 355150.6 Intensity)
- CENPA: (group enriched, 175368.2 Intensity)
- CEP120: (tissue enhanced, 2324921.2 Intensity)
- CEP290: (tissue enriched, 6681747.2 Intensity)
- CEP350: (group enriched, 5316258.1 Intensity)
- CEP44: (group enriched, 3117286.6 Intensity)
- CEP72: (group enriched, 8844785.9 Intensity)
- CEP89: (group enriched, 91124.4 Intensity)
- CETP: (group enriched, 585920.7 Intensity)
- CFAP300: (tissue enriched, 5775.9 Intensity)
- CHD1L (chromodomain helicase DNA binding protein 1 like): (tissue enhanced, 6433337.6 Intensity)
- CHPF: (tissue enhanced, 175228.0 Intensity)
- CHRD: (group enriched, 31863.6 Intensity)
- CIC: (group enriched, 1291311.9 Intensity)
- CLEC11A: (group enriched, 14176572.7 Intensity)
- CLEC4F: (tissue enriched, 544936.7 Intensity)
- CLMP: (group enriched, 418526.7 Intensity)
- CLSTN2: (tissue enriched, 2433920.9 Intensity)
- CMTM3: (group enriched, 1201123.2 Intensity)
- CNGA4: (group enriched, 21318.3 Intensity)
- CNPY4: (group enriched, 13442705.7 Intensity)
- CPXM1: (group enriched, 8173788.2 Intensity)
- CREB1: (tissue enhanced, 18236141.8 Intensity)
- CRTC2: (group enriched, 1053738.2 Intensity)
- CRTC3: (group enriched, 408545.0 Intensity)
- CRYGD: (tissue enriched, 12330632.9 Intensity)
- CSDC2: (tissue enhanced, 5291508.6 Intensity)
- CSF1: (group enriched, 48328.1 Intensity)
- CSNK1D: (tissue enhanced, 5385547.9 Intensity)
- CSNK1E: (tissue enhanced, 928728.9 Intensity)
- CSNK1G2: (tissue enriched, 2030947.9 Intensity)
- CSRP2: (group enriched, 33941002.3 Intensity)
- CTDSPL2 (CTD small phosphatase like 2): (group enriched, 392645.5 Intensity)
- CTTNBP2NL: (tissue enhanced, 5747309.5 Intensity)
- CUX1: (tissue enriched, 19284574.0 Intensity)
- CYP11A1: (tissue enriched, 2964286.1 Intensity)
- CYP17A1: (tissue enriched, 3801301.2 Intensity)
- CYS1: (group enriched, 2548904.9 Intensity)
- DACH1: (group enriched, 1621565.6 Intensity)
- DAPK1: (tissue enriched, 13809219.3 Intensity)
- DAZAP2: (tissue enriched, 331684.9 Intensity)
- DBP: (tissue enriched, 3205.8 Intensity)
- DCAF13: (group enriched, 2427268.7 Intensity)
- DDAH2: (tissue enhanced, 248609751.9 Intensity)
- DDC: (group enriched, 10522444.5 Intensity)
- DENND5B: (group enriched, 1429590.3 Intensity)
- DESI2: (group enriched, 5699425.3 Intensity)
- DET1: (group enriched, 3636.9 Intensity)
- DHODH: (tissue enriched, 32290711.6 Intensity)
- DHRS2: (tissue enhanced, 9143176.2 Intensity)
- DHX34: (group enriched, 420832.2 Intensity)
- DHX37: (group enriched, 4427790.1 Intensity)
- DIMT1: (tissue enhanced, 1589244.7 Intensity)
- DNAAF10: (tissue enhanced, 1885882.1 Intensity)
- DNAH14: (tissue enriched, 10559.2 Intensity)
- DNAH6: (tissue enriched, 12834902.8 Intensity)
- DNAJC1: (group enriched, 4761926.2 Intensity)
- DNAJC14: (group enriched, 4541.2 Intensity)
- DPF3: (group enriched, 6154.3 Intensity)
- DRAP1 (DR1 associated protein 1): (tissue enhanced, 2405358.9 Intensity)
- DUSP22: (tissue enhanced, 276112.7 Intensity)
- DYNC2I1: (group enriched, 2076325.4 Intensity)
- EBNA1BP2: (group enriched, 3800062.5 Intensity)
- ECM2 (extracellular matrix protein 2): (group enriched, 5426159.8 Intensity)
- EFCC1: (tissue enriched, 6022.9 Intensity)
- EFS: (group enriched, 1782350.0 Intensity)
- EGFLAM: (group enriched, 657724.0 Intensity)
- EIF4EBP2: (group enriched, 1770755.1 Intensity)
- ELK1: (tissue enriched, 819967.4 Intensity)
- EMCN: (group enriched, 3842.8 Intensity)
- ENG: (tissue enhanced, 10331372.8 Intensity)
- ENPP6: (group enriched, 105154532.8 Intensity)
- EPHA2: (group enriched, 4336054.8 Intensity)
- EPHA5: (group enriched, 543954.1 Intensity)
- EPHB3: (tissue enriched, 10560363.4 Intensity)
- ERCC6L: (group enriched, 867435.2 Intensity)
- ERF: (group enriched, 72515.7 Intensity)
- EVA1C: (group enriched, 7613776.3 Intensity)
- F9: (group enriched, 26532402.8 Intensity)
- FAM13C: (group enriched, 482824.4 Intensity)
- FAM32A: (tissue enriched, 11035.8 Intensity)
- FAM89B: (tissue enhanced, 7441943.4 Intensity)
- FAT1: (group enriched, 15654461.4 Intensity)
- FBXL12: (group enriched, 118620.1 Intensity)
- FBXL7: (tissue enriched, 4739.6 Intensity)
- FBXO27: (tissue enhanced, 65251.6 Intensity)
- FCF1: (group enriched, 131812.3 Intensity)
- FGF4 (fibroblast growth factor 4): (tissue enriched, 12633.5 Intensity)
- FGF7: (tissue enriched, 143696.0 Intensity)
- FGFR1: (group enriched, 284828.1 Intensity)
- FHL5: (tissue enriched, 522438.7 Intensity)
- FKBP14: (group enriched, 251120.6 Intensity)
- FKBP7: (tissue enriched, 77722406.2 Intensity)
- FLYWCH2: (tissue enhanced, 4025309.6 Intensity)
- FMNL3: (tissue enhanced, 7431866.1 Intensity)
- FNDC4: (group enriched, 301629.1 Intensity)
- FOSB: (tissue enriched, 1318497.2 Intensity)
- FOSL2: (tissue enriched, 537072.1 Intensity)
- FOXL2: (tissue enriched, 287461.2 Intensity)
- FOXN2 (forkhead box N2): (tissue enriched, 175835.4 Intensity)
- FOXO3B: (group enriched, 243472.2 Intensity)
- FOXR1: (tissue enriched, 388911.1 Intensity)
- FST: (tissue enriched, 20436.4 Intensity)
- FUOM: (group enriched, 2650140.9 Intensity)
- FZD7: (group enriched, 808157.9 Intensity)
- GAB2: (tissue enriched, 9774078.5 Intensity)
- GASK1B: (tissue enhanced, 182172.2 Intensity)
- GATA4: (group enriched, 208544.1 Intensity)
- GCC1: (group enriched, 2266664.2 Intensity)
- GEMIN8: (group enriched, 6102690.6 Intensity)
- GFER: (group enriched, 1664796.9 Intensity)
- GLCCI1: (tissue enhanced, 1580857.1 Intensity)
- GLE1: (tissue enhanced, 133096.3 Intensity)
- GLT8D2: (tissue enriched, 2198450.9 Intensity)
- GMEB2: (tissue enhanced, 127507.8 Intensity)
- GNA14: (group enriched, 12875407.8 Intensity)
- GNB1L: (tissue enhanced, 4325928.7 Intensity)
- GNG4: (group enriched, 3063570.0 Intensity)
- GNPTG: (tissue enriched, 6081237.2 Intensity)
- GPATCH2L (G-patch domain containing 2 like): (tissue enriched, 43073.7 Intensity)
- GPC6: (tissue enriched, 14307772.4 Intensity)
- GPRC6A: (tissue enriched, 63142.1 Intensity)
- GRAMD2B: (group enriched, 189586.2 Intensity)
- GREB1 (growth regulating estrogen receptor binding 1): (tissue enriched, 1148098.3 Intensity)
- GSTM5: (group enriched, 8161252.6 Intensity)
- GZMM: (group enriched, 2294261.5 Intensity)
- H1-0: (tissue enhanced, 483705650.2 Intensity)
- H1-1: (group enriched, 21660166.5 Intensity)
- H1-10: (tissue enhanced, 117241622.9 Intensity)
- H1-2: (group enriched, 34594.5 Intensity)
- HABP2: (group enriched, 2458103.9 Intensity)
- HDGFL2: (tissue enhanced, 58601133.6 Intensity)
- HDGFL3: (tissue enhanced, 87435837.8 Intensity)
- HERC5: (group enriched, 609888.1 Intensity)
- HFE: (tissue enhanced, 16464343.5 Intensity)
- HGF: (tissue enriched, 9841.7 Intensity)
- HIVEP2: (group enriched, 3629.9 Intensity)
- HMG20B (high mobility group 20B): (tissue enhanced, 4770885.7 Intensity)
- HMGA2: (tissue enriched, 570241.6 Intensity)
- HMGB2: (tissue enhanced, 219716829.7 Intensity)
- HMGN1: (tissue enhanced, 82727176.1 Intensity)
- HMGN2: (tissue enhanced, 79419072.1 Intensity)
- HMGN5: (tissue enhanced, 39130818.1 Intensity)
- HMOX1: (group enriched, 32507287.8 Intensity)
- HPSE2: (tissue enriched, 10056.1 Intensity)
- HS6ST2: (group enriched, 117522.3 Intensity)
- HSD17B1: (tissue enriched, 1897.0 Intensity)
- IFNGR1: (tissue enhanced, 1510065.3 Intensity)
- IFT88: (group enriched, 5194437.6 Intensity)
- IGF2: (tissue enriched, 1307501.2 Intensity)
- IGFBP3: (group enriched, 1354281.6 Intensity)
- IGFBP4: (tissue enhanced, 1941086.8 Intensity)
- IGKV1-16: (tissue enhanced, 3006431.9 Intensity)
- IGKV1-6: (group enriched, 2979390.6 Intensity)
- IGKV1D-16: (tissue enhanced, 20976.8 Intensity)
- IGKV1D-8: (group enriched, 16068.6 Intensity)
- IGKV6D-21 (immunoglobulin kappa variable 6D-21 (non-functional)): (group enriched, 5194388.0 Intensity)
- IGLV1-36: (tissue enhanced, 480673.3 Intensity)
- IGLV10-54: (group enriched, 498256.1 Intensity)
- IGSF10: (tissue enriched, 1261124.6 Intensity)
- IGSF11: (group enriched, 1124061.8 Intensity)
- IMP4: (group enriched, 1050344.3 Intensity)
- INHA: (tissue enriched, 182803.3 Intensity)
- INHBC (inhibin subunit beta C): (group enriched, 2869.6 Intensity)
- INO80E: (group enriched, 253108.3 Intensity)
- IRF2BP1: (tissue enhanced, 3794276.3 Intensity)
- IRS1: (tissue enhanced, 7507038.2 Intensity)
- IRS2: (group enriched, 173078.7 Intensity)
- ISCA1: (group enriched, 406316.4 Intensity)
- ISLR: (group enriched, 21727221.7 Intensity)
- ITGA5: (group enriched, 66517106.6 Intensity)
- ITGAD: (group enriched, 14186.0 Intensity)
- JAG1: (group enriched, 176221.1 Intensity)
- JUND: (tissue enriched, 2412031.2 Intensity)
- KAT5: (group enriched, 503745.2 Intensity)
- KCNJ10: (group enriched, 833767.4 Intensity)
- KCTD15: (group enriched, 132357.5 Intensity)
- KCTD2: (group enriched, 249243.5 Intensity)
- KDM1B: (group enriched, 6188.3 Intensity)
- KHDC4 (KH domain containing 4, pre-mRNA splicing factor): (tissue enriched, 211565.0 Intensity)
- KLHL36: (group enriched, 1617047.4 Intensity)
- KLHL4: (group enriched, 315456.1 Intensity)
- KLHL9: (group enriched, 3669709.9 Intensity)
- KRT33B (keratin 33B): (group enriched, 20004915.4 Intensity)
- KRT71: (group enriched, 2118904.2 Intensity)
- LAIR1: (group enriched, 3734341.2 Intensity)
- LAYN: (group enriched, 194918.9 Intensity)
- LDB2: (group enriched, 1457451.0 Intensity)
- LDLR (low density lipoprotein receptor): (group enriched, 2187919.5 Intensity)
- LIMS2 (LIM zinc finger domain containing 2): (group enriched, 1762797.7 Intensity)
- LIN9 (lin-9 DREAM MuvB core complex component): (group enriched, 2487.6 Intensity)
- LIX1L: (group enriched, 863485.7 Intensity)
- LMO2: (tissue enriched, 13111.0 Intensity)
- LMO4: (tissue enriched, 204077.7 Intensity)
- LPGAT1: (group enriched, 459693.1 Intensity)
- LRRC10B: (tissue enriched, 749779.6 Intensity)
- LRRC25 (leucine rich repeat containing 25): (tissue enhanced, 11660821.2 Intensity)
- LRRC66: (tissue enriched, 1081413.6 Intensity)
- LRRC8C: (group enriched, 4377631.4 Intensity)
- LRRN4CL: (group enriched, 239535.4 Intensity)
- LTBP3: (group enriched, 10833.0 Intensity)
- LTBP4: (group enriched, 53354245.8 Intensity)
- LUC7L3: (tissue enhanced, 7394765.5 Intensity)
- LURAP1: (group enriched, 1086807.8 Intensity)
- LURAP1L: (group enriched, 391393.5 Intensity)
- LYSMD3: (group enriched, 128014.6 Intensity)
- MAD2L1BP: (tissue enhanced, 534831.7 Intensity)
- MAFF: (tissue enriched, 111713.5 Intensity)
- MAFG: (group enriched, 132371.0 Intensity)
- MAGED1: (group enriched, 19778.4 Intensity)
- MAN2A1: (tissue enhanced, 27442860.3 Intensity)
- MAP7D3: (group enriched, 349413.5 Intensity)
- MAPK7: (group enriched, 45761258.0 Intensity)
- MAPKBP1: (group enriched, 34269.0 Intensity)
- MARCKSL1: (group enriched, 115451952.0 Intensity)
- MAST4: (tissue enhanced, 1125832.4 Intensity)
- MATCAP1: (group enriched, 270249.1 Intensity)
- MB21D2: (tissue enhanced, 3945288.6 Intensity)
- MBD3: (tissue enhanced, 682052.8 Intensity)
- MBIP: (group enriched, 273978.5 Intensity)
- MEA1: (tissue enhanced, 4186350.0 Intensity)
- MECP2: (tissue enhanced, 107781920.1 Intensity)
- MED10: (tissue enhanced, 1088113.6 Intensity)
- MED20: (group enriched, 667452.1 Intensity)
- MED21: (tissue enhanced, 368860.7 Intensity)
- MED26 (mediator complex subunit 26): (group enriched, 18134.1 Intensity)
- MEIKIN: (group enriched, 7104037.5 Intensity)
- METTL14: (tissue enhanced, 1316981.2 Intensity)

Gene class: Elevated expression in ovary (tissue (protein))
